# fatty acid derivative biosynthetic process

Organism: Homo sapiens
Source: Harmonizome dataset GO Biological Process Annotations 2023
Set type: biological process
Association: gene-biological process associations from curated gene annotations
Measurement: association by literature curation

The chemical reactions and pathways resulting in the formation of fatty acid derivative. (Gene Ontology, GO_1901570)

Genes (29):
- AACS (acetoacetyl-CoA synthetase)
- ACACA (acetyl-CoA carboxylase alpha)
- ACSS3 (acyl-CoA synthetase short chain family member 3)
- ALOX5 (arachidonate 5-lipoxygenase)
- AWAT1 (acyl-CoA wax alcohol acyltransferase 1)
- AWAT2 (acyl-CoA wax alcohol acyltransferase 2)
- FAR1 (fatty acyl-CoA reductase 1)
- FAR2 (fatty acyl-CoA reductase 2)
- GCDH (glutaryl-CoA dehydrogenase)
- GGT1 (gamma-glutamyltransferase 1)
- GGT2P (gamma-glutamyltransferase 2, pseudogene)
- GGT3P (gamma-glutamyltransferase 3 pseudogene)
- GGT5 (gamma-glutamyltransferase 5)
- GGT6 (gamma-glutamyltransferase 6)
- GGT7 (gamma-glutamyltransferase 7)
- GGTA1 (glycoprotein alpha-galactosyltransferase 1 (inactive))
- GGTLC1 (gamma-glutamyltransferase light chain 1)
- GGTLC2 (gamma-glutamyltransferase light chain 2)
- GGTLC3 (gamma-glutamyltransferase light chain family member 3)
- HMGCL (3-hydroxy-3-methylglutaryl-CoA lyase)
- HMGCLL1 (3-hydroxy-3-methylglutaryl-CoA lyase like 1)
- HMGCS2 (3-hydroxy-3-methylglutaryl-CoA synthase 2)
- HTD2 (hydroxyacyl-thioester dehydratase type 2)
- PAM (peptidylglycine alpha-amidating monooxygenase)
- PPT1 (palmitoyl-protein thioesterase 1)
- PPT2 (palmitoyl-protein thioesterase 2)
- SLC25A1 (solute carrier family 25 member 1)
- SLC27A2 (solute carrier family 27 member 2)
- SLC27A5 (solute carrier family 27 member 5)

Link: http://amigo.geneontology.org/amigo/term/GO_1901570
